# carbohydrate derivative transport

Organism: Dictyostelium discoideum
Source: Gene Ontology annotations
Aspect: biological process
Evidence codes: IEA electronic annotation

The directed movement of a carbohydrate derivative into, out of or within a cell, or between cells, by means of some agent such as a transporter or pore.

Genes annotated directly (1):
- mcfQ (mitochondrial substrate carrier family protein): involved in, IEA

Further genes annotated to more specific terms (11):
- abcB3 (ABC transporter B family protein)
- ancA (ADP/ATP translocase)
- DDB_G0269602 (hypothetical protein)
- DDB_G0275061 (hypothetical protein)
- DDB_G0276625 (hypothetical protein)
- DDB_G0277007 (hypothetical protein)
- DDB_G0281513 (equilibrative nucleoside transporter family protein)
- DDB_G0281515 (equilibrative nucleoside transporter family protein)
- DDB_G0283439 (equilibrative nucleoside transporter family protein)
- DDB_G0288929 (hypothetical protein)
- rft1 (RFT1 family protein)

Identifier: GO:1901264
Parent terms: is a transport
Child terms with annotated genes: nucleotide-sugar transmembrane transport (4); nucleoside transport (3); purine ribonucleotide transport (4); glycolipid transport (1)
